Organism: Saccharomyces cerevisiae S288C
Source: Alliance of Genome Resources disease annotations
Evidence codes: IEA electronic annotation; IMP mutant phenotype; ISS sequence or structural similarity

Associated genes (1):
- SKI2 (SKI complex RNA helicase subunit SKI2): implicated, IMP PMID:35607352; ISS based on SKIC2 (Hsa) PMID:35607352 | implicated via orthology, IEA based on SKIC2 (Hsa)

Disease: trichohepatoenteric syndrome 2
A trichohepatoenteric syndrome that has material basis in homozygous or compound heterozygous mutation in the SKIV2L gene on chromosome 6p21.33.
Identifier: DOID:0111416
Synonyms: SKIC2 & SKIV2L-RELATED DISORDERS; SKIC2-RELATED CONDITION; THES2
Parent terms: is a trichohepatoenteric syndrome
